Enteritis
Rattus norvegicus, Rat Genome Database disease ontology annotations

Inflammation of any segment of the SMALL INTESTINE.

Identifier: DOID:9007156
Synonyms: Enteritides
Parent terms: is a gastroenteritis; is a intestinal disease
Child terms with annotated genes: ileitis (10); eosinophilic gastroenteritis (6)
Evidence codes: IEP expression pattern; ISO sequence orthology

Genes annotated directly (5):
- Mpo (myeloperoxidase): IEP PMID:20950601
- Icam1 (intercellular adhesion molecule 1): IEP PMID:20885979
- Ccr1 (C-C motif chemokine receptor 1): ISO PMID:11875005
- Cxcl1 (C-X-C motif chemokine ligand 1): IEP PMID:19148791
- Tnfsf15 (TNF superfamily member 15): ISO from CTD PMID:20980995

Further genes annotated to more specific terms (16):
Il10, Osmr, Afg3l2, Ccr3, Il17a, Tlr2, Serpina1, Cd80, P2rx7, Il5, Ccl26, Ccr2, Fgfr2, Sin3a, Itgam, Tlr4
